alpha-Dystroglycanopathies
Homo sapiens, DisGeNET, curated associations

UMLS: C2936406
Class: Disease or Syndrome

Associated genes (14):
- DAG1 (dystroglycan 1): score 0.34; CTD; 0 papers
- POMGNT1 (protein O-linked mannose N-acetylglucosaminyltransferase 1 (beta 1,2-)): score 0.33; CTD; 0 papers
- RXYLT1 (ribitol xylosyltransferase 1): score 0.31; CTD; 0 papers
- GMPPB (GDP-mannose pyrophosphorylase B): score 0.31; CTD; 0 papers
- FKRP (fukutin related protein): score 0.31; CTD; 0 papers
- FKTN (fukutin): score 0.30; CTD; 0 papers
- LARGE1 (LARGE xylosyl- and glucuronyltransferase 1): score 0.30; CTD; 0 papers
- POMT1 (protein O-mannosyltransferase 1): score 0.30; CTD; 0 papers
- B4GAT1 (beta-1,4-glucuronyltransferase 1): score 0.30; CTD; 0 papers
- POMT2 (protein O-mannosyltransferase 2): score 0.30; CTD; 0 papers
- POMK (protein O-mannose kinase): score 0.30; CTD; 0 papers
- POMGNT2 (protein O-linked mannose N-acetylglucosaminyltransferase 2 (beta 1,4-)): score 0.30; CTD; 0 papers
- B3GALNT2 (beta-1,3-N-acetylgalactosaminyltransferase 2): score 0.30; CTD; 0 papers
- CRPPA (CDP-L-ribitol pyrophosphorylase A): score 0.30; CTD; 2 papers
